Organism: Homo sapiens
Source: Harmonizome

apoptotic process in bone marrow: BCL2L1
  The apoptotic process in cells in the bone marrow. (Gene Ontology, GO_0071839)
endothelial cell apoptotic process: COL4A3, DAB2IP, HIPK1
  Any apoptotic process in an endothelial cell. An endothelial cell comprises the outermost layer or lining of anatomical structures and can be squamous or cuboidal. (Gene Ontology, GO_0072577)
mesenchymal stem cell proliferation: SIX2
  The multiplication or reproduction of mesenchymal stem cells, resulting in the expansion of a stem cell population. A mesenchymal stem cell, or MSC, is a cell that retains the ability to divide and proliferate throughout life to provide progenitor cells that can differentiate into specialized mesenchymal cells. (Gene Ontology, GO_0097168)
regulation of microtubule nucleation: EML2
  Any process that modulates the rate, frequency or extent of microtubule nucleation. Microtubule nucleation is the 'de novo' formation of a microtubule, in which tubulin heterodimers form metastable oligomeric aggregates, some of which go on to support formation of a complete microtubule. Microtubule nucleation usually occurs from a specific site within a cell. (Gene Ontology, GO_0010968)
polyubiquitinated protein transport: HDAC6, WFS1
  The directed movement of polyubiquitinated proteins in a cell, including the movement of proteins between specific compartments or structures within a cell. (Gene Ontology, GO_0070844)
cilium-dependent cell motility: CCDC39, DNAAF2, DRC1, RFX3
  Cell motility due to the motion of one or more eukaryotic cilia. A eukaryotic cilium is a specialized organelle that consists of a filiform extrusion of the cell surface. Each cilium is bounded by an extrusion of the cytoplasmic (plasma) membrane, and contains a regular longitudinal array of microtubules, anchored basally in a centriole. (Gene Ontology, GO_0060285)
glycine biosynthetic process from serine: SHMT1, SHMT2
  The chemical reactions and pathways resulting in the formation of glycine from other compounds, including serine. (Gene Ontology, GO_0019264)
negative regulation of cellular extravasation: CCL21, CCL25, CCL28, CXCL12, PLCB1, PTGER4
  Any process that stops, prevents, or reduces the frequency, rate, or extent of cellular extravasation. (Gene Ontology, GO_0002692)
cell communication by chemical coupling: DBN1, GJA1, GJA5
  The process that mediates signaling interactions between one cell and another cell by the transfer of small, water-soluble molecules or metabolites between their adjacent cytoplasms via intercellular protein channels. (Gene Ontology, GO_0010643)
nicotinate nucleotide salvage: NAPRT
  The generation of nicotinate nucleotide without de novo synthesis. (Gene Ontology, GO_0019358)
interleukin-6 biosynthetic process: BCL10, IL19
  The chemical reactions and pathways resulting in the formation of interleukin-6. (Gene Ontology, GO_0042226)
rhombomere morphogenesis: HOXA2, PAX6
  The process in which the anatomical structure of the rhombomere is generated and organized. Rhombomeres are transverse segments of the developing rhombencephalon. Rhombomeres are lineage restricted, express different genes from one another, and adopt different developmental fates. (Gene Ontology, GO_0021593)
sensitization: DRD1, DRD5
  An increased in a behavioral response to a repeated stimulus. For example, a shock to the tail of the marine snail Aplysia, to which the snail responds by withdrawing its gill, will result in increased gill withdrawal the next time the skin is touched. (Gene Ontology, GO_0046960)
creatine transport: SLC16A12, SLC6A8
  The directed movement of creatine into, out of or within a cell, or between cells, by means of some agent such as a transporter or pore. Creatine is a compound synthesized from the amino acids arginine, glycine, and methionine that occurs in muscle. (Gene Ontology, GO_0015881)
positive regulation of centrosome cycle: PLK4, ROCK2, VPS4B
  Any process that activates or increases the frequency, rate or extent of the centrosome cycle. (Gene Ontology, GO_0046607)
glutamine catabolic process: CAD, CPS1, GLS, PPAT
  The chemical reactions and pathways resulting in the breakdown of glutamine, 2-amino-4-carbamoylbutanoic acid. (Gene Ontology, GO_0006543)
negative regulation of odontogenesis: APC, ASPN, BCOR, TNFRSF11B
  Any process that stops, prevents, or reduces the frequency, rate or extent of the formation and development of a tooth or teeth. (Gene Ontology, GO_0042483)
elastin biosynthetic process: ATP7A
  The chemical reactions and pathways resulting in the formation of elastin, a fibrous glycoprotein found in elastic tissues such as the walls of arteries. (Gene Ontology, GO_0051542)
negative regulation of neuron maturation: EDNRB, GSK3B, TBX6
  Any process that stops, prevents, or reduces the frequency, rate or extent of neuron maturation. (Gene Ontology, GO_0014043)
foregut morphogenesis: NOTCH1
  The process in which the anatomical structures of the foregut are generated and organized. (Gene Ontology, GO_0007440)
asymmetric golgi ribbon formation: GOLPH3, MYO18A
  The asymmetric formation of a continuous ribbon of interconnected Golgi stacks of flat cisternae that contributes to the establishment of epithelial cell polarity. (Gene Ontology, GO_0090164)
response to pheromone: GPR180, TMEM145, VN1R1, VN1R2, VN1R4, VN1R5
  Any process that results in a change in state or activity of a cell or an organism (in terms of movement, secretion, enzyme production, gene expression, etc.) as a result of a pheromone stimulus. (Gene Ontology, GO_0019236)
thiamine diphosphate biosynthetic process: TPK1
  The chemical reactions and pathways resulting in the formation of thiamine diphosphate, a derivative of thiamine (vitamin B1) which acts as a coenzyme in a range of processes including the Krebs cycle. (Gene Ontology, GO_0009229)
trna 3'-trailer cleavage, endonucleolytic: ELAC2
  Endonucleolytic cleavage of the 3'-end of the pre-tRNA as part of the process of generating the mature 3'-end of the tRNA. (Gene Ontology, GO_0034414)
interleukin-2 secretion: GPAM, PNP
  The regulated release of interleukin-2 from a cell. (Gene Ontology, GO_0070970)
muscular septum morphogenesis: FZD1, FZD2, HEY2, VANGL2
  The process in which the muscular septum is generated and organized. The muscular septum is the lower part of the ventricular septum. (Gene Ontology, GO_0003150)
l-cysteine catabolic process: AGXT, CDO1
  The chemical reactions and pathways resulting in the breakdown of L-cysteine, the L-enantiomer of 2-amino-3-mercaptopropanoic acid, i.e. (2R)-2-amino-3-mercaptopropanoic acid. (Gene Ontology, GO_0019448)
multi-organism biosynthetic process: ATG16L1, ATG16L2, ATG5, ATG7
  A biosynthetic process - chemical reactions and pathways resulting in the formation of substances - which involves more than one organism. (Gene Ontology, GO_0044034)
lipid digestion: AQP1, ARX, CLPS, PNLIP, PNLIPRP2
  The whole of the physical, chemical, and biochemical processes carried out by living organisms to break down ingested lipids into components that may be easily absorbed and directed into metabolism. (Gene Ontology, GO_0044241)
regulation of intracellular lipid transport: ABCA2, SCP2
  Any process that modulates the frequency, rate or extent of the directed movement of lipids within cells. (Gene Ontology, GO_0032377)

Collection: GO Biological Process Annotations 2015
